Organism: Homo sapiens
Source: miEAA, NPInter mature

microRNAs (39):
hsa-miR-125b-2-3p, hsa-miR-1260a, hsa-miR-1260b, hsa-miR-128-3p, hsa-miR-130a-3p, hsa-miR-134-5p, hsa-miR-1471, hsa-miR-18a-3p, hsa-miR-18b-3p, hsa-miR-1914-3p, hsa-miR-192-3p, hsa-miR-193a-3p, hsa-miR-193b-3p, hsa-miR-19a-3p, hsa-miR-19b-1-5p, hsa-miR-203a-3p, hsa-miR-2115-3p, hsa-miR-214-3p, hsa-miR-215-5p, hsa-miR-221-3p, hsa-miR-224-3p, hsa-miR-23a-3p, hsa-miR-23b-3p, hsa-miR-29a-3p, hsa-miR-3118,
hsa-miR-3128, hsa-miR-3136-5p, hsa-miR-3153, hsa-miR-3169, hsa-miR-331-3p, hsa-miR-34b-3p, hsa-miR-367-3p, hsa-miR-486-3p, hsa-miR-522-3p, hsa-miR-548q, hsa-miR-556-3p, hsa-miR-578, hsa-miR-588, hsa-miR-759

microRNA set: SYNM
